Organism: Mus musculus
Source: Gene Ontology annotations
Aspect: biological process
Evidence codes: ISO sequence orthology

Genes annotated directly (3):
- Bcl11a (BCL11 transcription factor A): involved in, ISO
- Cpe (carboxypeptidase E): involved in, ISO
- Il1b (interleukin 1 beta): involved in, ISO

GO term: negative regulation of branching morphogenesis of a nerve
Any process that stops, prevents, or reduces the frequency, rate or extent of branching morphogenesis of a nerve.
Identifier: GO:2000173
Parent terms: is a negative regulation of developmental process; is a negative regulation of multicellular organismal process; is a regulation of branching morphogenesis of a nerve
Regulates: negatively regulates branching morphogenesis of a nerve
